Organism: Xenopus tropicalis
Source: Alliance of Genome Resources disease annotations
Evidence codes: IEA electronic annotation

Associated genes (1):
- gdf6 (growth differentiation factor 6): implicated via orthology, IEA based on GDF6 (Hsa)

Disease: isolated microphthalmia 4
An isolated microphthalmia that has material basis in mutation in the GDF6 gene on chromosome 8q22.
Identifier: DOID:0060836
Synonyms: MCOP4
Parent terms: is a monogenic disease; is a isolated microphthalmia
